Organism: Mus musculus
Source: miRecords validated targets

Validated targets (1):
- Hdac4 (histone deacetylase 4): PMID 20118242

microRNA: mmu-mir-10a
